Organism: Rattus norvegicus
Source: Gene Ontology annotations
Aspect: molecular function
Evidence codes: IEA electronic annotation; ISO sequence orthology

Genes annotated directly (1):
- Trmt2a (tRNA methyltransferase 2A): enables, IEA; ISO

GO term: tRNA (uracil(54)-C5)-methyltransferase activity, S-adenosyl methionine-dependent
Catalysis of the reaction: S-adenosyl-L-methionine + uridine54 in tRNA = 5-methyluridine54 in tRNA + H+ + S-adenosyl-L-homocysteine.
Identifier: GO:0030697
Synonyms: S-adenosyl methionine-dependent tRNA (m5U54) methyltransferase activity; S-adenosylmethionine-dependent tRNA (m5U54) methyltransferase activity; tRNA (uracil(54)-C(5))-methyltransferase activity, S-adenosyl methionine-dependent
Parent terms: is a S-adenosylmethionine-dependent methyltransferase activity; is a tRNA (uridine) methyltransferase activity
